Organism: Mus musculus
Source: CellMarker 2.0
Tissue: Undefined
Condition: normal

Marker genes (6):
- Cd34 (CD34 antigen): company (PMID )
- Fcgr3 (Fc receptor, IgG, low affinity III): reported as CD16; company (PMID )
- Itga2b (integrin alpha 2b): reported as CD41; company (PMID )
- Fcgr2b (Fc receptor, IgG, low affinity IIb): reported as CD32; company (PMID )
- Kit (Kit proto-oncogene receptor tyrosine kinase): reported as CD117; company (PMID )
- Ly6a (lymphocyte antigen 6 family member A): reported as Sca-1; company (PMID )

Cell type: Granulocyte-monocyte progenitor, Undefined
Cell Ontology: CL:0000553
